Organism: Escherichia coli K-12
Source: Gene Ontology annotations
Aspect: molecular function
Evidence codes: IEA electronic annotation

Genes annotated directly (1):
- rluE: enables, IEA

GO term: 23S rRNA pseudouridine(2457) synthase activity
Catalysis of the reaction: uridine(2457) in 23S rRNA = pseudouridine(2457) in 23S rRNA.
Identifier: GO:0160137
Parent terms: is a rRNA pseudouridine synthase activity
